GATA6 (GATA binding protein 6)
Homo sapiens, ChEA3 tissue library, circulatory

Content: genes co-expressed with the factor in samples of this tissue

Co-expressed genes (300):
PTGIS LGALS3BP MRAS LOXL1 LMO7 TEAD3 MSC UST HEG1 GLI2 CDH2 COL16A1 GATA4 TEAD1 CAP2 CACNG7 NFIX CUX1 HAND2 SPEG ATOH8 ADAMTS2 COL1A2 TPM1 SERPINE2
ZFHX4 STC2 ARHGEF40 PLPP7 TAGLN MACROH2A2 CREB3L1 CCDC8 BACE1 COL1A1 LARP6 CHPF SMARCD3 GLIS3 C1QTNF1 PKDCC PACS1 B4GALT1 ZHX2 RP11-29H23.5 CD200 RAB7B MFGE8 MN1 MXRA8
SSH1 ORMDL3 MFAP5 EMILIN1 TNS3 EFEMP2 ADAMTSL5 ARHGEF25 FAM168A KCTD11 NXPH4 ADCY7 ALDH1L2 ADAMTS12 SH3RF2 MPP2 FKBP10 GFPT2 MEIS3 PKD2 SEMA3C SEZ6L2 BRSK1 MAPRE3 SIDT2
TSHZ3 MRC2 GPR176 GRAMD2B PPIEL VASN ITGBL1 COPZ2 IL17RD DACT1 ZFPM2 OBSL1 DENND2B TM6SF2 LRP12 PRR16 PCDHGB5 TIMP3 RECK SNX33 C11orf24 ZHX3 MXRA7 C3 THBS2
CTIF BAG2 PPP3CB SCARF2 VLDLR SFRP4 EDIL3 ASPHD1 CERCAM OSMR NIPA1 WNK4 KRABD1 FBN1 EXT1 HDDC2 MBOAT2 PDLIM2 INHA ASB1 ACOX2 PPFIA4 ADGRB2 CNTNAP1 C1orf198
LMO4 L3HYPDH PID1 CLEC11A RP11-822E23.6 CMKLR2 RAB31 IGFBP6 B4GALT4 SERTAD2 NPTN FSTL1 GPC1 HAPLN4 BMPR1A DOK4 FBLN2 PCDHGA2 CEBPD SLC41A1 ZKSCAN7 TMEM8B HEPH DIPK1A MYL9
STBD1 HCG4 BAMBI DEPTOR TGFB2 GYS1 RP11-48O20.5 ALDH3B1 CDK14 CCDC80 KY TPBG IGFBP3 CACNG8 SIPA1L1 PGM1 PAPPA UNC5B AKT2 CTAGE1 MAP6 PCDHGC3 OXTR LGR4 PPP1R3C
EPDR1 IRS1 SDC3 SEMA5A SLC4A4 CYB5R2 ISLR DHRS3 B3GNT9 SELENOM SH3PXD2A NEK7 VWA8 SLC16A2 BST1 GSDME SLCO3A1 NDFIP2 LOX ZCCHC24 ALDOC RTL3 MICAL2 FGF11 SPRED2
SMIM10L2B SYDE1 SYNC STRADB ATP13A3 SNX24 ARHGAP1 RP11-266L9.6 PIK3R2 HERPUD1 MDGA1 PRKG1 SSC5D DUSP8P1 ADM2 RCN3 ADORA2B PRKAB2 GPRC5B ARHGAP42 ARNT2 SIK3 KDELR3 ALPK2 YAP1
CYTH3 CHAC1 C6orf89 UBE2E2 COL6A2 PITX3 ITGA11 VDR CDH11 PCDHGA7 LOXL3 CLMP FN1 CIMAP1C ASS1 DRP2 GGT7 MAP1A ITM2C SGCA C3orf18 PKDREJ RHOBTB3 MXI1 FSTL3
MYOZ1 CNN1 SLC2A10 GDF10 NR3C1 MSRB3 FAM20C AP3S2 AC007389.1 ZKSCAN8P1 CLDN12 VANGL2 LRP1 ROR1 TMEM198 ARL4D MEX3B FRMPD4 CDC42EP4 TNS1 CFB APOA1 PDC HTR2A TGFBI
KCNQ5 CCDC89 PRKCI WFIKKN2 ADAMTSL4 ATXN10 AKR1C1 NAP1L3 NFASC EPG5 FZD7 ZNF275 NTF4 PCSK7 RNASE4 GSE1 ECM1 BCL9L DNAAF8 ASB5 TPM2 HIF1AN SGPP1 C22orf46P AC024937.6
